Organism: Mus musculus
Source: Alliance of Genome Resources disease annotations
Evidence codes: IEA electronic annotation; TAS traceable author statement

Associated genes (4):
- Adamts10 (ADAM metallopeptidase with thrombospondin type 1 motif 10): implicated, TAS (Adamts10<em1Jku>) PMID:34424262; TAS (Adamts10<em1Cbal>) PMID:30060141
- Adamts17 (ADAM metallopeptidase with thrombospondin type 1 motif 17): implicated, TAS (Adamts17<tm1.2Taks>) PMID:31201465
- Fbn1 (fibrillin 1): implicated, TAS (Fbn1<tm3.2Lysa>) PMID:22242013 | implicated via orthology, IEA based on FBN1 (Hsa)
- Tnf (tumor necrosis factor): marker via orthology, IEA based on TNF (Hsa)

Further genes annotated to more specific terms (1):
Ltbp2

Disease: Weill-Marchesani syndrome
A syndrome characterized by short stature, brachycephaly and other facial abnormalities, brachydactyly, joint stiffness and distinctive ocular abnormalities.
Identifier: DOID:0050475
Synonyms: congenital mesodermal dysmorphodystrophies; congenital mesodermal dysmorphodystrophy; congenital mesodermal dystrophy; Marchesani Syndrome; Marchesani-Weill syndromes; spherophakia brachymorphia syndrome
Parent terms: is a autosomal genetic disease; is a syndrome; is a Hereditary Eye Diseases; is a Multiple Abnormalities; is a Dwarfism
Child terms with annotated genes: Weill-Marchesani syndrome 1 (1); Weill-Marchesani syndrome 2 (1); Weill-Marchesani syndrome 3 (1); Weill-Marchesani syndrome 4 (1)
